Organism: Homo sapiens
Source: Enrichr library Rummagene transcription factors
Set type: gene sets mined from supplementary tables of open-access papers
Resource: https://rummagene.com/

Genes (347):
NAPSA, CLNK, SIT1, CES1, ADAM15, TGFBI, CXCL14, CD36, HLA-DRB1, MS4A4E, DENND5B, DSE, PLBD1, LGALS3, AP1S3, GPR162, F11R, MYO7B, CXCR3, ADAP2, ZNF366, ZFP36L1, KCTD12, BTN2A3P, BATF3,
SLC7A11, CEMIP2, IL6R, XCL1, SAT1, HLA-DRB3, CSTA, ADCY7, LSP1, IL18RAP, CLCN5, CTSH, PHLDA2, CFAP73, GEM, PPM1J, DAB2, CLEC10A, BTN2A1, ZNF503, CCR5, DGAT2, GSDME, S100A10, HS3ST3B1,
GBP5, CDH1, IRF5, HLA-DMB, CTSZ, HLA-DQB2, SDS, CLEC1A, SLC2A8, GLG1, RHOU, TNFRSF13C, PLXNB2, CD74, SFTPD, LIMA1, CLEC7A, LMNA, BTN2A2, STK32C, MCOLN2, IFNGR1, NLRC4, RASGEF1B, HLA-DQA2,
TMSB4X, SRMS, SPATS2L, CD244, SDF2L1, RGS12, CCR6, RAP1A, RASL10A, LTB, NEK6, PTPRE, FGR, HLA-DOA, LPAR6, GPR68, TNFAIP2, SH2B2, AHRR, DLST, LTBR, GNGT2, GPR18, BASP1, THBD,
TNFSF12, PKIB, GZMA, LRFN2, CST3, IGSF6, S100A8, SLAMF7, FLT3, TNS3, MYCLP1, DPF3, CDH23, CAP1, HLA-DQA1, LMO2, NLGN4Y, CLEC4A, GSN, NCF2, FAM43A, SHTN1, KCNQ1, UGCG, HHEX,
MS4A6A, IFI30, ARPC1B, HLA-DRB5, TSPAN15, PLAU, ZFHX3, SCPEP1, MS4A4A, GSAP, CD3E, PLD2, TNFSF12-TNFSF13, RASAL1, MEF2C, CA2, IL18BP, CALHM6, PDGFRB, CNR2, SULF2, METRN, RASSF4, AFDN, BAIAP2,
SERPINB9, DAPP1, TMEM200A, ABHD6, TC2N, NME8, IL4I1, MS4A7, PRKCA, NLGN4X, EMD, AFF3, MVP, LTA, S100B, CLDND1, RBM47, VASH1, VSX1, MS4A6E, ARHGAP22, TUBA4A, RXRA, COL8A2, REPS2,
BLNK, KLF4, PTPN12, EMP1, ADTRP, LHFPL6, UNC93B1, CAMK2D, GLIPR2, TIFAB, PDLIM2, ARHGAP20, NDRG2, ZNF652, FGD2, MYO1E, RAB7B, DTX1, PRR5L, PIGR, MPZL2, ANXA6, NAGS, TNF, CAMP,
CPNE5, CPPED1, MPP3, SMARCA2, CDH17, CYB561, LIMS2, BTLA, DNASE1L3, CLEC9A, ACP3, FGL2, IL13RA1, TBC1D9, APBA1, KIAA0513, CYP2S1, LY86, BCL6, TLR7, PLCH1, FZD5, SLC4A3, EGLN3, NFAM1,
ABI3, TMSB10, PTPRJ, JDP2, CD300A, CES1P1, VCAN, SLA, CNIH3, XCL2, RAB31, GZMH, NOD2, HACD4, PROC, GHRL, GTF2IRD1, IDO2, SYNPO2L, HLA-DRA, CD300C, SNX22, HTR7, ENTPD1, CIITA,
PAK1, EPHB3, LST1, CCR1, FAM221B, ABCB4, CTSV, RPS6KA4, HIP1, ICAM1, GNG11, PRAG1, PSTPIP1, CFL1, PPT1, HLA-DQB1, SH2B3, CST5, IRF8, GZMB, SRC, RELB, SCN4B, OGFRL1, SLC8A1,
APOBR, IL1B, HLA-DMA, JAML, MPEG1, MYOM1, SLAMF8, MRC1, TFEB, HCK, RAB29, APOL6, MYCL, P2RY6, PSMB9, MPZL3, SH3RF1, SCIMP, KMO, GPRIN3, STK10, SPI1, FBXO6, PLCG2, HKDC1,
ITGB7, SERTAD3, CTNND1, CCR2, FXYD2, ZBTB46, CD79A, STX3, TNNI2, COTL1, BCL2A1, SAMHD1, ZYX, CRIP3, TPK1, ZNF385A, S100A9, ITM2C, PEA15, RESF1, CD93, HLA-DRB4, RUNX3, CFP, CTSL,
CTTNBP2NL, THEMIS2, ASGR2, RNASET2, HAVCR2, CYRIA, MAP2K1, LRRK1, RIMS3, GAS2L3, CYTIP, CFLAR, MYO5C, WDFY4, LGALS2, CARD9, IL1RN, ADAMTS14, KCNK6, ID2, PPP2R2B, AHR

Gene list: PMC4823830-ncomms11171-s2.xlsx-GATA3 Repressed genes-GeneSymbol GATA3
Study: PMC4823830
